Organism: Homo sapiens
Source: DSigDB
Evidence: PubChem bioassay activity

Targets (1):
- PTGER2 (prostaglandin E receptor 2)

Compound: Pibenzimol
